# Stx1b

Organism: Mus musculus
Source: miEAA, miRTarBase mature

microRNAs (3):
mmu-miR-362-3p, mmu-miR-466i-3p, mmu-miR-329-3p
